# SPI1 (Spi-1 proto-oncogene) (part 12 of 12)

Organism: Homo sapiens
Source: UniBind robust binding sites
Method: ChIP-seq peaks with a well-placed motif match, within 1000 bases of a transcription start site; from most of the collection's experiments

Genes with a site, most supported first, continued:
MIR384, MIR325HG, FGF16, UBE2V1P7, APOOL, POF1B, LOC124905233, ENSG00000270826, PCDH19, SYTL4, NOX1, CENPI, DRP2, TAF7L, ARMCX2, ENSG00000224632, TCEAL5, BEX2, TCEAL9, ENSG00000224031, FRMPD3, MID2, CAPN6, TRPC5OS, RN7SL93P,
PLS3, DANT2, BX119904.2, KLHL13, ENSG00000290165, ENSG00000101883, NKAPP1, RNU7-69P, ENSG00000232599, LOC124900503, SMARCA1, RBMX2, LOC124905218, HS6ST2-AS1, HS6ST2, CCDC160, PHF6, ENSG00000223749, ENSG00000235813, RTL8A, SMIM10L2B, HTATSF1, LOC100422685, SNORD61, LOC100533669,
ENSG00000226064, SLITRK4, AL109653.3, AC244197.2, PASD1, GABRE, GABRA3, TREX2, HAUS7, CCNQ, PDZD4, HCFC1-AS1, MECP2, TKTL1, FLNA, AC245140.3, SNORA70, ATP6AP1, CTAG2, ZNF622P1, RAB39B, TRPC6P1, TUSC2P1, ENSG00000274365, TBL1Y,
GPR143YP, ENSG00000236690, RFTN1P1, BCORP1
